Organism: Mus musculus
Source: miRecords validated targets

Validated targets (2):
- Onecut2 (one cut domain, family member 2): PMID 19913497
- Runx2 (runt related transcription factor 2): PMID 21628588

microRNA: mmu-miR-218
